GO term: meiotic chromosome segregation
Species: Homo sapiens
Database: Gene Ontology annotations
Description: The process in which genetic material, in the form of chromosomes, is organized into specific structures and then physically separated and apportioned to two or more sets during M phase of the meiotic cell cycle.
Identifier: GO:0045132
Parent terms: is a nuclear chromosome segregation; is a meiotic cell cycle process; part of meiotic nuclear division
Child terms with annotated genes: male meiosis chromosome segregation (3); female meiosis chromosome segregation (2); meiotic chromosome movement towards spindle pole (1); homologous chromosome segregation (53); meiotic chromosome separation (3); meiotic metaphase chromosome alignment (2); meiotic spindle assembly (10)
Aspect: biological process
Evidence codes: IBA biological aspect of ancestor; IEA electronic annotation; IMP mutant phenotype

Genes annotated directly (3):
- SMC4 (structural maintenance of chromosomes 4): involved in, IBA
- SGO1 (shugoshin 1): acts upstream of or within, IMP PMID:18331714 | involved in, IEA
- NUF2 (NUF2 component of NDC80 kinetochore complex): involved in, IBA

Further genes annotated to more specific terms (65):
ANKRD31 BAG6 C14orf39 C1orf146 CCNB1IP1 DCAF13 DDB1 DMC1 ESPL1 FANCD2 FBXO47 FMN2 GOLGA2 HORMAD1 HORMAD2 IHO1 KASH5 KNL1 M1AP MAJIN MEI4 MEIKIN MEIOB MEIOC MND1
MSH5 NCAPH NDC80 P3H4 PRDM9 PSMC3IP PTEN PTTG1 PTTG2 PTTG3P RNF212 RNF212B SGO2 SHOC1 SIRT7 SKA1 SKA2 SKA3 SKP1 SPATA22 SPIDR STAG3 SUN1 SYCE1 SYCE1L
SYCE2 SYCE3 SYCP1 SYCP2 SYCP3 TERB1 TERB2 TEX11 TEX12 TEX15 TRIP13 TUBB8 WASHC5 ZCWPW1 ZWINT
